GO term: kinetochore adaptor activity
Species: Dictyostelium discoideum
Database: Gene Ontology annotations
Description: The binding activity of a protein that brings the kinetochore and another molecule into contact, permitting those molecules to function in a coordinated way.
Identifier: GO:0140483
Parent terms: is a protein-macromolecule adaptor activity
Aspect: molecular function
Evidence codes: IBA biological aspect of ancestor

Genes annotated directly (2):
- DDB_G0270150 (centrosomal protein 103 kDa): enables, IBA
- mad1 (mitotic spindle assembly checkpoint protein 1): enables, IBA
